Compound: PD120385
Species: Homo sapiens
Database: Probes & Drugs

Targets (10):
- ALDH1A1 (aldehyde dehydrogenase 1 family member A1): biochemical pActivity 4.4
- RAB9A (RAB9A, member RAS oncogene family): biochemical pActivity 5.45
- RORC (RAR related orphan receptor C): biochemical pActivity 5.05
- TP53 (tumor protein p53): biochemical pActivity 4.75
- LMNA (lamin A/C): biochemical pActivity 4.45
- IMPA1 (inositol monophosphatase 1): biochemical pActivity 7.3
- HPGD (15-hydroxyprostaglandin dehydrogenase): biochemical pActivity 4.6
- SMN1 (survival of motor neuron 1, telomeric): biochemical pActivity 4.75
- NPC1 (NPC intracellular cholesterol transporter 1): biochemical pActivity 5.65
- GAA (alpha glucosidase): biochemical pActivity 4.0
